Organism: Homo sapiens
Source: Harmonizome dataset GO Molecular Function Annotations 2023
Set type: molecular function
Association: gene-molecular function associations from curated gene annotations
Measurement: association by literature curation

Genes (13):
ARHGDIG CCDC88A RANBP1 GPSM1 EIF5 SH3BP4 ITGB1BP1 GDI2 GDI1 ARHGDIB ARHGDIA GPSM2 RGS14

Gene set: GDP-dissociation inhibitor activity
Prevents the dissociation of GDP from a GTPase, thereby preventing GTP from binding. (Gene Ontology, GO_0005092)
Link: http://amigo.geneontology.org/amigo/term/GO:0005092
